Disease: pachyonychia congenita
Species: Caenorhabditis elegans
Database: Alliance of Genome Resources disease annotations
Description: A syndrome that is characterized by hypertrophic nails and hyperkeratosis of the hands and feet and has material basis in gene mutations that result in changes in keratin.
Identifier: DOID:0050449
Synonyms: congenital pachyonychia; congenital pachyonychias; pachyonychia congenita syndrome; PC-K6A
Parent terms: is a autosomal dominant disease; is a ectodermal dysplasia; is a nail disease
Evidence codes: IEA electronic annotation

Associated genes (2):
- ifc-2 (IF rod domain-containing protein;Intermediate Filament, C;Intermediate filament protein ifc-2): implicated via orthology, IEA based on KRT6B (Hsa)
- ifc-1 (Intermediate filament protein ifc-1): implicated via orthology, IEA based on KRT6B (Hsa)
